Organism: Canis lupus familiaris
Source: Gene Ontology annotations
Aspect: biological process
Evidence codes: IBA biological aspect of ancestor; IEA electronic annotation; ISS sequence or structural similarity

Genes annotated directly (4):
- GNAQ (G protein subunit alpha q): involved in, ISS (occurs in pinealocyte)
- GNAT1 (G protein subunit alpha transducin 1): involved in, IEA
- GNAT3 (G protein subunit alpha transducin 3): involved in, IBA; IEA
- RHO (rhodopsin): involved in, ISS

Further genes annotated to more specific terms (2):
- GNAT2 (G protein subunit alpha transducin 2)
- PDE6C (phosphodiesterase 6C)

GO term: phototransduction, visible light
The sequence of reactions within a cell required to convert absorbed photons from visible light into a molecular signal. A visible light stimulus is electromagnetic radiation that can be perceived visually by an organism; for organisms lacking a visual system, this can be defined as light with a wavelength within the range 380 to 780 nm.
Identifier: GO:0007603
Synonyms: visual cascade; visual transduction
Parent terms: is a phototransduction; is a detection of visible light
Child terms with annotated genes: G protein-coupled opsin signaling pathway (4)
